# Regulation of Inflammatory Response to Wounding (GO:0106014)

Organism: Homo sapiens
Source: Enrichr library GO Biological Process 2026
Set type: genes annotated to a Gene Ontology biological process
Resource: http://www.geneontology.org/

Genes (10):
- ALOX5 (arachidonate 5-lipoxygenase)
- EXTL3 (exostosin like glycosyltransferase 3)
- GIT1 (GIT ArfGAP 1)
- GRN (granulin precursor)
- IL33 (interleukin 33)
- MDK (midkine)
- PTPN6 (protein tyrosine phosphatase non-receptor type 6)
- REG3A (regenerating family member 3 alpha)
- SIGLEC10 (sialic acid binding Ig like lectin 10)
- STAT3 (signal transducer and activator of transcription 3)
